Organism: Homo sapiens
Source: miEAA, miRTarBase mature

microRNAs (2):
- hsa-miR-1-3p
- hsa-miR-93-5p

microRNA set: CRELD2
